tRNA uridine(34) acetyltransferase activity
Saccharomyces cerevisiae S288C, Gene Ontology annotations

Catalysis of the reaction: acetyl-CoA + H2O + S-adenosyl-L-methionine + uridine(34) in tRNA = 5'-deoxyadenosine + carboxymethyluridine(34) in tRNA + CoA + 2 H+ + L-methionine.

Identifier: GO:0106261
Parent terms: is a acetyltransferase activity; is a catalytic activity, acting on a tRNA
Aspect: molecular function
Evidence codes: IEA electronic annotation; ISA sequence alignment; ISS sequence or structural similarity

Genes annotated directly (1):
- ELP3 (Elongator subunit ELP3): enables, IEA; ISS; ISA PMID:25151136
